GYKI-53655
Homo sapiens, Probes & Drugs

Targets (4):
- GRIA2 (glutamate ionotropic receptor AMPA type subunit 2): cellular pActivity 6.0
- GRIA3 (glutamate ionotropic receptor AMPA type subunit 3): cellular pActivity 6.0
- GRIA4 (glutamate ionotropic receptor AMPA type subunit 4): cellular pActivity 6.0
- GRIA1 (glutamate ionotropic receptor AMPA type subunit 1): cellular pActivity 6.0
